Organism: Mus musculus
Source: MSigDB 2026.2.Mm, GO biological process

Members (9):
Cpsf2, Cpsf3, Fip1l1, Gm14010, Lsm10, Lsm11, Marveld3, Slbp, Zfp473

Gene set: GOBP_MRNA_3_END_PROCESSING_BY_STEM_LOOP_BINDING_AND_CLEAVAGE
mRNA 3'-end processing by stem-loop binding and cleavage
Exact source: GO:0006398
